Organism: Rattus norvegicus
Source: Gene Ontology annotations
Aspect: biological process
Evidence codes: IEA electronic annotation; ISO sequence orthology

Genes annotated directly (1):
- Vcp (valosin-containing protein): involved in, IEA; ISO

GO term: flavin adenine dinucleotide catabolic process
The chemical reactions and pathways resulting in the breakdown of flavin adenine dinucleotide, which acts as a coenzyme or prosthetic group of various flavoprotein oxidoreductase enzymes.
Identifier: GO:0072389
Synonyms: FAD or FADH2 catabolic process; flavin adenine dinucleotide breakdown; flavin adenine dinucleotide catabolism; flavin adenine dinucleotide degradation
Parent terms: is a nucleotide catabolic process; is a flavin-containing compound catabolic process; is a flavin adenine dinucleotide metabolic process
